# protein geranylgeranylation

Organism: Arabidopsis thaliana
Source: Gene Ontology annotations
Aspect: biological process
Evidence codes: IDA direct assay; IMP mutant phenotype

The covalent attachment of a geranylgeranyl group to a protein.

Genes annotated directly (5):
- FTA (farnesyltransferase A): acts upstream of or within, IDA PMID:11500541
- PGGT-I (Prenyltransferase family protein): acts upstream of or within, IDA PMID:11500541; IMP PMID:16183844
- RGTA1 (RAB geranylgeranyl transferase alpha subunit 1): involved in, IDA PMID:26589801
- RGTB1 (RAB geranylgeranyl transferase beta subunit 1): involved in, IDA PMID:26589801
- RGTB2 (RAB geranylgeranyl transferase beta subunit 2): involved in, IDA PMID:26589801

Identifier: GO:0018344
Synonyms: protein amino acid geranylgeranylation
Parent terms: is a protein prenylation
